negative regulation of intracellular estrogen receptor signaling pathway (GO:0033147)
Homo sapiens, miEAA, GO Annotations indirect mature

microRNAs (209):
hsa-let-7a-5p hsa-let-7b-5p hsa-let-7d-5p hsa-miR-1-3p hsa-miR-106b-5p hsa-miR-10b-5p hsa-miR-124-3p hsa-miR-1245a hsa-miR-125a-3p hsa-miR-125b-5p hsa-miR-1264 hsa-miR-1271-3p hsa-miR-128-3p hsa-miR-1281 hsa-miR-1285-3p hsa-miR-129-5p hsa-miR-1297 hsa-miR-1304-3p hsa-miR-1307-3p hsa-miR-130b-3p hsa-miR-1321 hsa-miR-139-3p hsa-miR-142-3p hsa-miR-146a-5p hsa-miR-155-5p
hsa-miR-15a-5p hsa-miR-16-5p hsa-miR-181a-5p hsa-miR-181b-5p hsa-miR-181d-5p hsa-miR-186-5p hsa-miR-18a-5p hsa-miR-18b-5p hsa-miR-1908-5p hsa-miR-1915-3p hsa-miR-192-5p hsa-miR-193b-3p hsa-miR-193b-5p hsa-miR-19a-5p hsa-miR-19b-1-5p hsa-miR-19b-2-5p hsa-miR-20b-5p hsa-miR-21-5p hsa-miR-212-3p hsa-miR-215-3p hsa-miR-215-5p hsa-miR-218-5p hsa-miR-221-3p hsa-miR-2276-3p hsa-miR-23a-3p
hsa-miR-24-3p hsa-miR-25-3p hsa-miR-25-5p hsa-miR-26a-1-3p hsa-miR-26a-2-3p hsa-miR-26a-5p hsa-miR-26b-5p hsa-miR-301b-3p hsa-miR-3064-3p hsa-miR-30a-5p hsa-miR-3123 hsa-miR-3149 hsa-miR-3150b-3p hsa-miR-3154 hsa-miR-3159 hsa-miR-3173-5p hsa-miR-3179 hsa-miR-3180 hsa-miR-3180-3p hsa-miR-3187-5p hsa-miR-3196 hsa-miR-32-5p hsa-miR-324-3p hsa-miR-331-3p hsa-miR-335-5p
hsa-miR-342-3p hsa-miR-34a-5p hsa-miR-361-3p hsa-miR-361-5p hsa-miR-3615 hsa-miR-3616-5p hsa-miR-362-5p hsa-miR-363-3p hsa-miR-367-3p hsa-miR-3672 hsa-miR-3680-3p hsa-miR-370-3p hsa-miR-377-5p hsa-miR-383-3p hsa-miR-3907 hsa-miR-3918 hsa-miR-3925-5p hsa-miR-3926 hsa-miR-3928-3p hsa-miR-3936 hsa-miR-411-5p hsa-miR-421 hsa-miR-423-3p hsa-miR-4270 hsa-miR-4275
hsa-miR-4284 hsa-miR-4294 hsa-miR-4325 hsa-miR-4441 hsa-miR-4465 hsa-miR-4485-5p hsa-miR-450b-5p hsa-miR-454-3p hsa-miR-455-3p hsa-miR-4681 hsa-miR-4685-5p hsa-miR-4715-3p hsa-miR-4726-3p hsa-miR-4735-3p hsa-miR-4735-5p hsa-miR-4739 hsa-miR-4756-5p hsa-miR-4763-5p hsa-miR-4775 hsa-miR-4776-3p hsa-miR-4784 hsa-miR-4793-5p hsa-miR-4795-5p hsa-miR-483-3p hsa-miR-483-5p
hsa-miR-484 hsa-miR-498-5p hsa-miR-5003-3p hsa-miR-500a-3p hsa-miR-500a-5p hsa-miR-500b-3p hsa-miR-500b-5p hsa-miR-507 hsa-miR-508-3p hsa-miR-516a-5p hsa-miR-5189-5p hsa-miR-548ac hsa-miR-548at-3p hsa-miR-548au-3p hsa-miR-548ay-3p hsa-miR-548bb-3p hsa-miR-548d-3p hsa-miR-548h-3p hsa-miR-548z hsa-miR-550a-3-5p hsa-miR-550a-5p hsa-miR-557 hsa-miR-561-3p hsa-miR-564 hsa-miR-573
hsa-miR-590-3p hsa-miR-593-3p hsa-miR-6086 hsa-miR-612 hsa-miR-6125 hsa-miR-615-3p hsa-miR-6499-3p hsa-miR-6516-5p hsa-miR-658 hsa-miR-663a hsa-miR-664a-3p hsa-miR-665 hsa-miR-6730-5p hsa-miR-6731-3p hsa-miR-6754-5p hsa-miR-6764-5p hsa-miR-6770-5p hsa-miR-6773-3p hsa-miR-6778-3p hsa-miR-6779-3p hsa-miR-6780b-3p hsa-miR-6787-5p hsa-miR-6799-3p hsa-miR-6802-3p hsa-miR-6807-5p
hsa-miR-6816-5p hsa-miR-6817-3p hsa-miR-6818-3p hsa-miR-6832-5p hsa-miR-6837-5p hsa-miR-6858-3p hsa-miR-6860 hsa-miR-6864-3p hsa-miR-6872-3p hsa-miR-6873-3p hsa-miR-6879-3p hsa-miR-6890-3p hsa-miR-6893-3p hsa-miR-6894-3p hsa-miR-7106-5p hsa-miR-7108-3p hsa-miR-7110-3p hsa-miR-7151-5p hsa-miR-744-5p hsa-miR-765 hsa-miR-766-3p hsa-miR-767-5p hsa-miR-7703 hsa-miR-7854-3p hsa-miR-7977
hsa-miR-8055 hsa-miR-8079 hsa-miR-889-3p hsa-miR-92a-3p hsa-miR-92b-3p hsa-miR-93-3p hsa-miR-935 hsa-miR-9500 hsa-miR-99b-3p
